Organism: Homo sapiens
Source: miEAA, NPInter mature

microRNAs (20):
hsa-miR-142-3p, hsa-miR-152-3p, hsa-miR-182-3p, hsa-miR-199a-5p, hsa-miR-199b-5p, hsa-miR-219a-5p, hsa-miR-3064-3p, hsa-miR-370-3p, hsa-miR-371a-3p, hsa-miR-372-3p, hsa-miR-376c-3p, hsa-miR-382-5p, hsa-miR-455-3p, hsa-miR-4782-5p, hsa-miR-485-3p, hsa-miR-520f-3p, hsa-miR-5590-3p, hsa-miR-665, hsa-miR-6884-5p, hsa-miR-760

microRNA set: IQCH-AS1
